Organism: Caenorhabditis elegans
Source: WormEnrichr library GO Biological Process GeneRIF Predicted zscore
Set type: genes predicted for the term from their co-expression with genes already linked to it

Genes (200):
Y61A9LA.12, daf-15, K10C3.5, vps-8, toe-1, rtel-1, dog-1, cyk-3, C30G12.6, F54B3.1, nol-14, nol-6, F46F11.1, apc-17, lin-49, klp-12, rbm-34, sas-7, rad-50, F25G6.1, T26G10.1, fnci-1, utp-20, F23B12.7, duo-2,
utp-14, rbd-1, let-716, hecd-1, usp-48, K06B9.4, catp-8, athp-2, T23D8.3, lars-2, R02F2.7, B0511.12, mtk-1, puf-12, evl-14, msh-5, nol-53, B0250.7, elpc-1, clsp-1, Y50D4A.1, smg-3, mtm-1, ngp-1, Y94H6A.5,
T02H6.1, K05C4.5, riok-2, H06I04.3, Y46E12BL.2, R05D3.12, spr-5, let-363, dcr-1, dgk-4, C50F2.2, xnp-1, nrde-2, jmjd-1.2, snpc-4, nucl-1, ubr-4, bltp-2, T14B4.1, rad-54.L2, btf-1, F13H8.2, C06A5.3, bath-3, rde-1,
taf-1, mask-1, F09E5.10, smgl-2, thoc-2, dcaf-1, trr-1, nol-56, sftb-1, grwd-1, nol-58, rpc-1, F49D11.10, mtr-4, M162.9, pro-1, Y32B12B.2, nrde-1, emb-30, drh-3, aatf-1, cars-2, pro-2, alkb-8, nol-10,
fbxa-203, F55A3.7, attf-6, spt-5, Y57A10A.4, C24H12.4, let-418, mel-28, rod-1, Y71H2B.5, fcd-2, bath-14, ced-5, Y61A9LA.10, dnc-1, smgl-1, fbxa-118, swp-1, ddx-10, rha-2, Y75B8A.7, rpoa-2, C16A3.6, mes-3, pole-1,
smc-3, rpoa-1, fbxa-193, smc-6, F55F8.2, rrf-3, chd-1, citk-2, lin-38, gcn-2, Y48G1BM.8, let-765, gei-6, F55F8.3, vars-1, dkc-1, nsun-1, fbxa-117, C18H2.2, atl-1, met-2, Y45F10D.7, mog-7, adr-1, polq-1,
bmk-1, him-1, Y52B11A.10, fbxc-43, ecps-1, msh-6, B0511.6, ddx-27, pqn-80, smc-4, tag-151, ZK512.2, T24B8.7, C37H5.5, C16C8.21, npp-21, srfb-1, ZK1127.5, dis-3, mtcu-2, ccar-1, atm-1, scc-3, bath-11, C28H8.3,
aspm-1, znfx-1, mel-46, F55F10.1, Y71H2B.11, apc-1, F59H6.2, K04C2.2, dhc-1, phka-1, ddx-19, egl-45, ddb-1, rrp-1, sin-3, nath-10, F53F4.11, lpd-7, Y53C12B.1, H20J04.4, F56G4.6, lars-1, iars-1, prp-3, npp-6

Gene list: ribosome biogenesis (GO:0042254)
